Organism: Mus musculus
Source: Alliance of Genome Resources disease annotations
Evidence codes: TAS traceable author statement

Associated genes (1):
- Pkhd1 (polycystic kidney and hepatic disease 1): implicated, TAS (Pkhd1<cyli>) PMID:37584738

Disease: Caroli syndrome
A syndrome that is characterized by the presence of associated congenital hepatic fibrosis and that is associated with autosomal recessive polycystic kidney disease.
Identifier: DOID:0081394
Synonyms: Caroli's syndrome
Parent terms: is a autosomal recessive disease; is a syndrome; is a hepatic vascular disease; is a bile duct disease; is a vein disease
